# D-serine biosynthetic process

Organism: Homo sapiens
Source: Gene Ontology annotations
Aspect: biological process
Evidence codes: IBA biological aspect of ancestor; IDA direct assay; TAS traceable author statement

The chemical reactions and pathways resulting in the formation of D-serine, the D-enantiomer of serine, i.e. (2R)-2-amino-3-hydroxypropanoic acid. D-serine is often formed by racemization of L-serine.

Genes annotated directly (2):
- DAO (D-amino acid oxidase): involved in, IDA PMID:21679769
- SRR (serine racemase): involved in, IDA PMID:11054547; IDA PMID:15193426; TAS PMID:20106978; IBA

Identifier: GO:0070179
Synonyms: D-serine anabolism; D-serine biosynthesis; D-serine formation; D-serine synthesis
Parent terms: is a amino acid biosynthetic process; is a non-proteinogenic amino acid biosynthetic process
